GO term: GTPase activator activity
Species: Caenorhabditis elegans
Database: Gene Ontology annotations
Description: Binds to and increases the activity of a GTPase, an enzyme that catalyzes the hydrolysis of GTP.
Identifier: GO:0005096
Synonyms: GAP activity
Parent terms: is a enzyme activator activity; is a GTPase regulator activity
Aspect: molecular function
Evidence codes: IBA biological aspect of ancestor; IDA direct assay; IEA electronic annotation; IGI genetic interaction; IMP mutant phenotype; ISS sequence or structural similarity; NAS non-traceable author statement

Genes annotated directly (19):
- nprl-2 (Nitrogen permease regulator 2): contributes to, IBA
- rbg-3 (Rab-GAP TBC domain-containing protein): enables, IDA PMID:17762880; IBA
- flcn-1 (Folliculin;Folliculin DENN domain-containing protein;UDENN FLCN/SMCR8-type domain-containing protein): contributes to, IBA | enables, IEA
- spv-1 (F-BAR domain-containing protein;Spermathecal Physiology Variant): enables, IDA PMID:25532891; IDA (has input cdc-42; has input rho-1) PMID:26578656; IBA; IEA
- rga-3 (Rho-GAP domain-containing protein): enables, IDA PMID:17848508; IGI with rho-1, rga-4 PMID:17848508; IBA; IEA
- cyk-4 (Rac GTPase-activating protein 1): enables, IDA (has input cdc-42; has input ced-10; has input rho-1) PMID:10871280; IDA (has input ced-10) PMID:26252513; IBA; IEA
- rgs-7 (C2 domain-containing protein;RGS domain-containing protein;Regulator of G-protein signaling rgs-7): enables, IDA (has input goa-1) PMID:15479638; IDA (has input goa-1) PMID:18984596; IBA
- pac-1 (GTPase-activating protein pac-1;PH domain-containing protein;Rho-GAP domain-containing protein): enables, IDA PMID:8288633; IBA
- ced-9 (Apoptosis regulator ced-9): enables, IDA (has input UniProtKB:O00429) PMID:18827010
- gap-2 (Ras GTPase-activating protein gap-2): enables, NAS PMID:9619631; IBA
- tbc-2 (PH domain-containing protein): enables, IDA PMID:20462958; IBA
- eat-16 (RGS domain-containing protein;Regulator of G-protein signaling 7): enables, IGI with egl-30 PMID:10421631; IBA
- srgp-1 (Rho-GAP domain-containing protein): enables, IDA PMID:21170032; IBA; IEA
- rrc-1 (GTPase-activating protein rrc-1): enables, IDA PMID:17434147
- syd-1 (Rho GTPase-activating protein syd-1): enables, IMP PMID:12379863; IBA
- rbg-1 (Rab3 GTPase-activating protein catalytic subunit): enables, IEA; IBA; ISS PMID:10859313
- rgs-1 (RGS domain-containing protein;Regulator of G-protein signaling rgs-1): enables, IDA PMID:10950865; IBA
- gap-1 (C2 domain-containing protein;GTPase Activating Protein family;Ras GTPase-activating protein gap-1): enables, NAS PMID:9334333; IBA
- rgs-2 (RGS domain-containing protein;Regulator of G-protein signaling rgs-2): enables, IDA PMID:10950865; IBA

Genes annotated directly: enables, IEA; IBA (19):
chin-1 cnt-1 cnt-2 F53A10.2 git-1 hgap-1 hgap-2 ran-2 rfgp-1 rga-2 rga-8 rgs-6 rpi-2 sipa-1 smap-1 T04C9.1 tbc-20 tbc-8 tbcd-1

Genes annotated directly: enables, IBA (27):
lgl-1 rgs-4 tbc-18 tom-1 tbc-3 rgs-3 tbc-13 eat-17 tbc-11 tbc-12 pes-7 tbck-1 tbc-10 tbc-19 egl-10 tag-325 rgs-10 tbc-16 rgs-9 rgs-11 tbc-9 sec-23 rgs-8.2 rgs-8.1 tbc-14
tbc-6 tbc-17

Genes annotated directly: enables, IBA; IEA (6):
gei-1, rga-1, rga-4, rga-5, rga-6, rga-9

Genes annotated directly: enables, IEA (10):
- depd-5 (DEP domain-containing protein)
- ect-2 (Protein ECT2)
- F23H11.4 (Rho-GAP domain-containing protein)
- gapr-1 (Rho-GAP domain-containing protein)
- hum-7 (Unconventional myosin-IXa-like)
- rabn-5 (FYVE-type domain-containing protein)
- rabx-5 (Rab5 GDP/GTP exchange factor)
- rfgp-2 (ARF GTPase activating Protein)
- rin-1 (Protein kinase domain-containing protein;Protein sprint;Rab-GAP TBC domain-containing protein;SH2 domain-containing protein;TLDc domain-containing protein;VPS9 domain-containing protein)
- rlbp-1 (Rho-GAP domain-containing protein)
